intercellular bridge organization
Mus musculus, Gene Ontology annotations

A process that is carried out at the cellular level which results in the assembly, arrangement of constituent parts, or disassembly of the intracellular bridge. An intracellular bridge is a direct link between the cytoplasms of sister cells that allows cells to communicate with one another.

Identifier: GO:0043063
Synonyms: intercellular bridge organisation
Parent terms: is a extracellular structure organization
Aspect: biological process
Evidence codes: IBA biological aspect of ancestor; IDA direct assay; IEA electronic annotation; ISO sequence orthology

Genes annotated directly (3):
- Arhgap33os (Rho GTPase activating protein 33, opposite strand): involved in, IEA; IBA
- Osgin1 (oxidative stress induced growth inhibitor 1): involved in, IEA; ISO
- Tex14 (testis expressed gene 14 intercellular bridge forming factor): involved in, IDA PMID:16549803; IEA; IBA
